oxidative stress resistance: increased (paraquat)
Saccharomyces cerevisiae S288C, Saccharomyces Genome Database phenotype annotations

Parent terms: is a oxidative stress resistance: increased

Genes whose perturbation gives this phenotype (578):
- SYO1: null, competitive growth PMID:32658971
- COX19: null, competitive growth PMID:32658971
- PDX1: null, competitive growth PMID:32658971
- WHI3: null, competitive growth PMID:32658971
- GRX6: null, competitive growth PMID:32658971
- MRT4: null, competitive growth PMID:32658971
- LSM7: null, competitive growth PMID:32658971
- NRT1: null, competitive growth PMID:32658971
- GIN4: null, competitive growth PMID:32658971
- HOS4: null, competitive growth PMID:32658971
- LSM6 (U4/U6-U5 snRNP complex subunit LSM6): null, competitive growth PMID:32658971
- EFM4: null, competitive growth PMID:32658971
- SPT3: null, competitive growth PMID:32658971
- YHR049C-A: null, competitive growth PMID:32658971
- DBP7: null, competitive growth PMID:32658971
- VMR1: null, competitive growth PMID:32658971
- YBR277C: null, competitive growth PMID:32658971
- YEH2 (sterol esterase): null, competitive growth PMID:32658971
- YIL141W: null, competitive growth PMID:32658971
- OPI3: null, competitive growth PMID:32658971
- QRI7 (putative N(6)-L-threonylcarbamoyladenine synthase): null, competitive growth PMID:32658971
- NUP170: null, competitive growth PMID:32658971
- LAT1: null, competitive growth PMID:32658971
- OAR1: null, competitive growth PMID:32658971
- MRPL20: null, competitive growth PMID:32658971
- CSM1: null, competitive growth PMID:32658971
- AGE2: null, competitive growth PMID:32658971
- DPB3: null, competitive growth PMID:32658971
- YND1: null, competitive growth PMID:32658971
- THI3: null, competitive growth PMID:32658971
- UME1: null, competitive growth PMID:32658971
- ELA1: null, competitive growth PMID:32658971
- MRPL7: null, competitive growth PMID:32658971
- GTF1: null, competitive growth PMID:32658971
- CBT1: null, competitive growth PMID:32658971
- MSR1: null, competitive growth PMID:32658971
- RMD9: null, competitive growth PMID:32658971
- YTA12: null, competitive growth PMID:32658971
- FUM1: null, competitive growth PMID:32658971
- SUR1: null, competitive growth PMID:32658971
- RSM22: null, competitive growth PMID:32658971
- HEM25: null, competitive growth PMID:32658971
- LSM1: null, competitive growth PMID:32658971
- HRD1: null, competitive growth PMID:32658971
- GLO3: null, competitive growth PMID:32658971
- RIP1: null, competitive growth PMID:32658971
- TPO1: null, competitive growth PMID:32658971
- OPI1 (transcriptional regulator OPI1): null, competitive growth PMID:32658971
- SYH1: null, competitive growth PMID:32658971
- YGR111W: null, competitive growth PMID:32658971
- FMP30: null, competitive growth PMID:32658971
- RPL20B: null, classical genetics PMID:23167605; null, competitive growth PMID:32658971
- ISA2 (Isa2p): null, competitive growth PMID:32658971
- YNL228W: null, competitive growth PMID:32658971
- MST1: null, competitive growth PMID:32658971
- LOA1 (lysophosphatidic acid acyltransferase LOA1): null, competitive growth PMID:32658971
- ETR1: null, competitive growth PMID:32658971
- DPH5: null, competitive growth PMID:32658971
- BUB3: null, competitive growth PMID:32658971
- AGA1: null, competitive growth PMID:32658971
- SSK1: null, competitive growth PMID:32658971
- THP1: null, competitive growth PMID:32658971
- RPL34B: null, classical genetics PMID:23167605
- LCL1: null, competitive growth PMID:32658971
- SPS1: null, classical genetics PMID:23167605; null, competitive growth PMID:32658971
- MRPL32: null, competitive growth PMID:32658971
- YBL100C: null, competitive growth PMID:32658971
- ISA1: null, competitive growth PMID:32658971
- MSF1: null, competitive growth PMID:32658971
- ADD37: null, competitive growth PMID:32658971
- RPS10A: null, competitive growth PMID:32658971
- RSM27: null, competitive growth PMID:32658971
- SVL3: null, competitive growth PMID:32658971
- SCO1: null, competitive growth PMID:32658971
- GCV3: null, competitive growth PMID:32658971
- TPK2: null, competitive growth PMID:32658971
- YKE4: null, competitive growth PMID:32658971
- RPL36A: null, competitive growth PMID:32658971
- RRG9: null, competitive growth PMID:32658971
- PAL2: null, competitive growth PMID:32658971
- MRPL40: null, competitive growth PMID:32658971
- COX16: null, competitive growth PMID:32658971
- SRB5: null, competitive growth PMID:32658971
- PPA2: null, competitive growth PMID:32658971
- ENV11: null, competitive growth PMID:32658971
- GIM3: null, competitive growth PMID:32658971
- RSC1 (RSC subunit protein RSC1): null, competitive growth PMID:32658971
- PET117: null, competitive growth PMID:32658971
- BUD4: null, competitive growth PMID:32658971
- GEP5: null, competitive growth PMID:32658971
- IST3: null, competitive growth PMID:32658971
- RSM18: null, competitive growth PMID:32658971
- INA22: null, competitive growth PMID:32658971
- PET54: null, competitive growth PMID:32658971
- SHE9 (She9p): null, competitive growth PMID:32658971
- ENT5: null, competitive growth PMID:32658971
- RXT2: null, competitive growth PMID:32658971
- RPL6B: null, classical genetics PMID:23167605
- CPR7: null, competitive growth PMID:32658971
- PAU8: null, competitive growth PMID:32658971
- OPI6: null, competitive growth PMID:32658971
- BRE1: null, competitive growth PMID:32658971
- PUT7: null, competitive growth PMID:32658971
- YEL008W: null, competitive growth PMID:32658971
- RPO41: null, competitive growth PMID:32658971
- MRPS16: null, competitive growth PMID:32658971
- MRPL16: null, competitive growth PMID:32658971
- CAP2: null, competitive growth PMID:32658971
- PRE9: null, competitive growth PMID:32658971
- YBL044W: null, competitive growth PMID:32658971
- HTA1: null, competitive growth PMID:32658971
- MRPL8: null, competitive growth PMID:32658971
- GLN3: null, homozygous diploid PMID:16418483; null, competitive growth PMID:32658971
- ATP10: null, competitive growth PMID:32658971
- RRD2: null, competitive growth PMID:32658971
- SOV1: null, competitive growth PMID:32658971
- IRC19: null, competitive growth PMID:32658971
- RCI37: null, competitive growth PMID:32658971
- YPL062W: null, competitive growth PMID:32658971
- PET309: null, competitive growth PMID:32658971
- CIN8: null, competitive growth PMID:32658971
- PET123: null, competitive growth PMID:32658971
- AIM11: null, competitive growth PMID:32658971
- COQ3: null, competitive growth PMID:32658971
- MLH1: null, competitive growth PMID:32658971
- MRP49: null, competitive growth PMID:32658971
- BUD26: null, competitive growth PMID:32658971
- BUB1: null, competitive growth PMID:32658971
- FEN2: null, competitive growth PMID:32658971
- MCT1: null, competitive growth PMID:32658971
- CAJ1: null, competitive growth PMID:32658971
- RRG8: null, competitive growth PMID:32658971
- NFU1: null, competitive growth PMID:32658971
- RXT3: null, competitive growth PMID:32658971
- RPS19B: null, competitive growth PMID:32658971
- MSS116: null, competitive growth PMID:32658971
- SLS1: null, competitive growth PMID:32658971
- IES3: null, competitive growth PMID:32658971
- FYV10: null, competitive growth PMID:32658971
- PEX34: null, competitive growth PMID:32658971
- ENT2 (epsin): null, competitive growth PMID:32658971
- ACE2: null, competitive growth PMID:32658971
- MSE1: null, competitive growth PMID:32658971
- YDJ1: null, competitive growth PMID:32658971
- YGR219W: null, competitive growth PMID:32658971
- GPP1: null, competitive growth PMID:32658971
- YKL169C: null, competitive growth PMID:32658971
- HSE1: null, classical genetics PMID:23167605
- MRPS9: null, competitive growth PMID:32658971
- LIP2: null, competitive growth PMID:32658971
- MIS1: null, competitive growth PMID:32658971
- MRP7: null, competitive growth PMID:32658971
- MKS1 (Mks1p): null, competitive growth PMID:32658971
- GFD2: null, competitive growth PMID:32658971
- ATP17: null, competitive growth PMID:32658971
- PDE2: null, competitive growth PMID:32658971
- CTI6: null, competitive growth PMID:32658971
- LYS20: null, competitive growth PMID:32658971
- PET112: null, competitive growth PMID:32658971
- XBP1: null, competitive growth PMID:32658971
- DBP3: null, classical genetics PMID:23167605
- OSH3: null, competitive growth PMID:32658971
- BUG1: null, competitive growth PMID:32658971
- RRP8: null, competitive growth PMID:32658971
- SAP190: null, competitive growth PMID:32658971
- DFP2: null, competitive growth PMID:32658971
- RRP6: null, competitive growth PMID:32658971
- KCH1 (Kch1p): null, competitive growth PMID:32658971
- YGL072C: null, competitive growth PMID:32658971
- ALY2: null, competitive growth PMID:32658971
- MDL2: null, competitive growth PMID:32658971
- MAK31: null, competitive growth PMID:32658971
- CBP2: null, competitive growth PMID:32658971
- MRH4: null, competitive growth PMID:32658971
- ROF1 (Rof1p): null, competitive growth PMID:32658971
- FPK1: null, competitive growth PMID:32658971
- IES5: null, competitive growth PMID:32658971
- ACB1 (long-chain fatty acid transporter ACB1): null, competitive growth PMID:32658971
- UBP14: null, competitive growth PMID:32658971
- JJJ1: null, competitive growth PMID:32658971
- RRG1: null, competitive growth PMID:32658971
- BUD7: null, competitive growth PMID:32658971
- SKN1: null, competitive growth PMID:32658971
- RIM11: null, competitive growth PMID:32658971
- CIT1: null, competitive growth PMID:32658971
- CBR1: null, competitive growth PMID:32658971
- AVL9: null, competitive growth PMID:32658971
- MRPL11: null, competitive growth PMID:32658971
- RRG7: null, competitive growth PMID:32658971
- GPA2: null, classical genetics PMID:23167605
- ALG12: null, classical genetics PMID:23167605
- RML2 (mitochondrial 54S ribosomal protein uL2m RML2): null, competitive growth PMID:32658971
- MAK32: null, competitive growth PMID:32658971
- RPS24B: null, competitive growth PMID:32658971
- NAS2: null, competitive growth PMID:32658971
- PET8: null, competitive growth PMID:32658971
- STP3 (Stp3p): null, competitive growth PMID:32658971
- YKL136W: null, competitive growth PMID:32658971
- RTG3: null, competitive growth PMID:32658971
- IPT1: null, competitive growth PMID:32658971
- ROX1: null, competitive growth PMID:32658971
- FRE6: null, competitive growth PMID:32658971
- DUR3: null, competitive growth PMID:32658971
- RPL37B: null, classical genetics PMID:23167605
- KRE28: null, competitive growth PMID:32658971
- NHP6A: null, competitive growth PMID:32658971
- MCK1: null, competitive growth PMID:32658971
- AYR1: null, competitive growth PMID:32658971
- QCR9: null, competitive growth PMID:32658971
- QRI5: null, competitive growth PMID:32658971
- COQ4: null, competitive growth PMID:32658971
- VID28 (glucose-induced degradation complex subunit VID28): null, competitive growth PMID:32658971
- CHS7: null, competitive growth PMID:32658971
- PIH1: null, competitive growth PMID:32658971
- YJL022W: null, competitive growth PMID:32658971
- SCH9: null, classical genetics PMID:23167605
- COQ5: null, competitive growth PMID:32658971
- YGP1: null, competitive growth PMID:32658971
- APP1: null, competitive growth PMID:32658971
- HAP2: null, competitive growth PMID:32658971
- PET100: null, competitive growth PMID:32658971
- MNN11: null, competitive growth PMID:32658971
- MRPL15: null, competitive growth PMID:32658971
- LAG1: null, competitive growth PMID:32658971
- RPS1B: null, competitive growth PMID:32658971
- RHO5: dominant negative, classical genetics, more resistant than wt PMID:18216266; null, classical genetics, growth ~ 10-fold better than wt PMID:18216266
- GPB2 (Gpb2p): null, competitive growth PMID:32658971
- HSV2: null, competitive growth PMID:32658971
- SLM3: null, competitive growth PMID:32658971
- ATG11 (autophagy protein ATG11): null, competitive growth PMID:32658971
- RAV2: null, competitive growth PMID:32658971
- MTM1: null, competitive growth PMID:32658971
- MSS2: null, competitive growth PMID:32658971
- LCB3: null, competitive growth PMID:32658971
- RTT103: null, competitive growth PMID:32658971
- DPH2: null, competitive growth PMID:32658971
- LDB17 (Ldb17p): null, competitive growth PMID:32658971
- RPS29B: null, competitive growth PMID:32658971
- MDM12: null, competitive growth PMID:32658971
- PUN1: null, competitive growth PMID:32658971
- COQ10: null, competitive growth PMID:32658971
- RTT10: null, competitive growth PMID:32658971
- YPR064W: null, competitive growth PMID:32658971
- DMO2: null, competitive growth PMID:32658971
- BFR1: null, competitive growth PMID:32658971
- ASK10: null, competitive growth PMID:32658971
- TPS2: null, competitive growth PMID:32658971
- ATP23: null, competitive growth PMID:32658971
- PFK26: null, competitive growth PMID:32658971
- RGI2: null, competitive growth PMID:32658971
- CBC2: null, competitive growth PMID:32658971
- MRPS12: null, competitive growth PMID:32658971
- SMU2: null, competitive growth PMID:32658971
- SLF1: null, competitive growth PMID:32658971
- SAP30: null, competitive growth PMID:32658971
- MRP20: null, competitive growth PMID:32658971
- PPT2: null, competitive growth PMID:32658971
- SUB1 (chromatin-binding transcription coactivator SUB1): null, competitive growth PMID:32658971
- SET3 (histone-binding protein SET3): null, competitive growth PMID:32658971
- PMT1: null, competitive growth PMID:32658971
- SKY1 (serine/threonine protein kinase SKY1): null, competitive growth PMID:32658971
- IES1: null, competitive growth PMID:32658971
- IFM1 (translation initiation factor 2): null, competitive growth PMID:32658971
- HMO1: null, competitive growth PMID:32658971
- GUP1: null, competitive growth PMID:32658971
- MEF2: null, competitive growth PMID:32658971
- MSS18: null, competitive growth PMID:32658971
- POC4 (Poc4p): null, competitive growth PMID:32658971
- KGD1: null, competitive growth PMID:32658971
- TSR3: null, competitive growth PMID:32658971
- TSR2: null, competitive growth PMID:32658971
- PDA1: null, competitive growth PMID:32658971
- MTC1: null, competitive growth PMID:32658971
- YOL046C: null, competitive growth PMID:32658971
- PCL7: null, competitive growth PMID:32658971
- HNT1: null, competitive growth PMID:32658971
- REF2 (RNA-processing protein REF2): null, competitive growth PMID:32658971
- CSS3 (Css3p): null, competitive growth PMID:32658971
- ARX1: null, competitive growth PMID:32658971
- CYT1: null, competitive growth PMID:32658971
- SMF1 (divalent metal ion transporter SMF1): null, competitive growth PMID:32658971
- HAM1: null, competitive growth PMID:32658971
- GUT1: null, competitive growth PMID:32658971
- RSM24: null, competitive growth PMID:32658971
- MGR1: null, competitive growth PMID:32658971
- TYR1: null, competitive growth PMID:32658971
- PET130: null, competitive growth PMID:32658971
- MRP17: null, competitive growth PMID:32658971
- CYC3: null, competitive growth PMID:32658971
- BUD31: null, competitive growth PMID:32658971
- MDL1: null, competitive growth PMID:32658971
- LOS1: null, competitive growth PMID:32658971
- RNH70: null, competitive growth PMID:32658971
- STE50: null, competitive growth PMID:32658971
- SGO1: null, competitive growth PMID:32658971
- MOT3: null, competitive growth PMID:32658971
- MTF2 (Mtf2p): null, competitive growth PMID:32658971
- MSC1: null, competitive growth PMID:32658971
- HER2: null, competitive growth PMID:32658971
- MDJ1: null, competitive growth PMID:32658971
- SNT1: null, competitive growth PMID:32658971
- YBL083C: null, competitive growth PMID:32658971
- BST1: null, competitive growth PMID:32658971
- STD1: null, competitive growth PMID:32658971
- MRPL38: null, competitive growth PMID:32658971
- RPL9A: null, classical genetics PMID:23167605
- BNR1: null, competitive growth PMID:32658971
- YDR230W: null, competitive growth PMID:32658971
- KNH1: null, competitive growth PMID:32658971
- FMC1: null, competitive growth PMID:32658971
- HPM1: null, competitive growth PMID:32658971
- MIP1: null, competitive growth PMID:32658971
- DSS1: null, competitive growth PMID:32658971
- DCS1: null, competitive growth PMID:32658971
- BSC1: null, competitive growth PMID:32658971
- MSK1: null, competitive growth PMID:32658971
- YIL055C: null, competitive growth PMID:32658971
- MOG1: null, competitive growth PMID:32658971
- COX7: null, competitive growth PMID:32658971
- SAG1 (Sag1p): null, competitive growth PMID:32658971
- YNL170W: null, competitive growth PMID:32658971
- ECM33: null, competitive growth PMID:32658971
- SEM1: null, competitive growth PMID:32658971
- YOR082C: null, competitive growth PMID:32658971
- IES4: null, competitive growth PMID:32658971
- INH1: null, competitive growth PMID:32658971
- HOG1: null, competitive growth PMID:32658971
- YIL032C: null, competitive growth PMID:32658971
- BUD30: null, competitive growth PMID:32658971
- MRP13: null, competitive growth PMID:32658971
- COX11: null, competitive growth PMID:32658971
- YLR374C: null, competitive growth PMID:32658971
- MRPL13: null, competitive growth PMID:32658971
- SSH1 (Ssh1p): null, competitive growth PMID:32658971
- UMP1 (Ump1p): null, competitive growth PMID:32658971
- RPL41B: null, competitive growth PMID:32658971
- FUR4: null, competitive growth PMID:32658971
- GSH2: null, competitive growth PMID:32658971
- MDM38: null, competitive growth PMID:32658971
- CST6: null, competitive growth PMID:32658971
- MEF1 (Mef1p): null, competitive growth PMID:32658971
- DOC1: null, competitive growth PMID:32658971
- UAF30: null, competitive growth PMID:32658971
- TUF1: null, competitive growth PMID:32658971
- SSK2: null, competitive growth PMID:32658971
- ICP55: null, competitive growth PMID:32658971
- CBS1: null, competitive growth PMID:32658971
- YOL162W: null, competitive growth PMID:32658971
- BUD3: null, competitive growth PMID:32658971
- CKA1: null, competitive growth PMID:32658971
- MRPL22: null, competitive growth PMID:32658971
- ATP5: null, competitive growth PMID:32658971
- RPP2B: null, classical genetics PMID:23167605; null, competitive growth PMID:32658971
- COX18 (membrane insertase COX18): null, competitive growth PMID:32658971
- RPL19A (60S ribosomal protein eL19 RPL19A): null, classical genetics PMID:23167605
- HIS7: null, competitive growth PMID:32658971
- POT1: null, competitive growth PMID:32658971
- VID22: null, competitive growth PMID:32658971
- RPA12: null, competitive growth PMID:32658971
- MHR1: null, competitive growth PMID:32658971
- YJR018W: null, competitive growth PMID:32658971
- RMD8: null, competitive growth PMID:32658971
- AAG1: null, competitive growth PMID:32658971
- PBS2: null, competitive growth PMID:32658971
- SHU2: null, competitive growth PMID:32658971
- LEU3: null, competitive growth PMID:32658971
- BNI4: null, competitive growth PMID:32658971
- ARG4: null, competitive growth PMID:32658971
- BUD22: null, competitive growth PMID:32658971
- RPL22A: null, classical genetics PMID:23167605
- MRPL4: null, competitive growth PMID:32658971
- PEX29: null, competitive growth PMID:32658971
- MRP21: null, competitive growth PMID:32658971
- CWH43: null, competitive growth PMID:32658971
- KRE6: null, competitive growth PMID:32658971
- UPS2: null, competitive growth PMID:32658971
- EXO5: null, competitive growth PMID:32658971
- HOS2: null, competitive growth PMID:32658971
- YDR509W: null, competitive growth PMID:32658971
- RPL27A: null, competitive growth PMID:32658971
- AXL2: null, competitive growth PMID:32658971
- HOC1: null, competitive growth PMID:32658971
- TOS6: null, competitive growth PMID:32658971
- UFO1: null, competitive growth PMID:32658971
- PSD1: null, competitive growth PMID:32658971
- CCE1: null, competitive growth PMID:32658971
- RSA1: null, competitive growth PMID:32658971
- VPS74 (Vps74p): null, competitive growth PMID:32658971
- PAL1: null, competitive growth PMID:32658971
- MRPL51: null, competitive growth PMID:32658971
- SEC28: null, competitive growth PMID:32658971
- SNF6: null, competitive growth PMID:32658971
- SSE1: null, competitive growth PMID:32658971
- SPT21 (Spt21p): null, competitive growth PMID:32658971
- RSM19: null, competitive growth PMID:32658971
- PUB1: null, competitive growth PMID:32658971
- MSM1: null, competitive growth PMID:32658971
- MEP2: null, homozygous diploid PMID:16418483
- AEP1: null, competitive growth PMID:32658971
- PAM17: null, competitive growth PMID:32658971
- YDL057W (uncharacterized protein): null, competitive growth PMID:32658971
- ATP18: null, competitive growth PMID:32658971
- BUD19: null, competitive growth PMID:32658971
- ARP8: null, competitive growth PMID:32658971
- VPS55: null, competitive growth PMID:32658971
- YIA6: null, competitive growth PMID:32658971
- ALD6: null, competitive growth PMID:32658971
- LDB7: null, competitive growth PMID:32658971
- PPE1 (phosphoprotein phosphatase methylesterase 1): null, competitive growth PMID:32658971
- MME1 (Mme1p): null, competitive growth PMID:32658971
- AVT5: null, competitive growth PMID:32658971
- DPH1: null, competitive growth PMID:32658971
- GID8: null, competitive growth PMID:32658971
- LCB4 (sphinganine kinase LCB4): null, competitive growth PMID:32658971
- DEF1: null, competitive growth PMID:32658971
- MTG2: null, competitive growth PMID:32658971
- YPL182C: null, competitive growth PMID:32658971
- NHP10: null, competitive growth PMID:32658971
- APT1: null, competitive growth PMID:32658971
- SPP1: null, competitive growth PMID:32658971
- MXR2: null, competitive growth PMID:32658971
- ERD1: null, competitive growth PMID:32658971
- SND3 (Snd3p): null, competitive growth PMID:32658971
- UBC4 (E2 ubiquitin-conjugating protein UBC4): null, competitive growth PMID:32658971
- NRG2: null, competitive growth PMID:32658971
- TRM9: null, competitive growth PMID:32658971
- INA17: null, competitive growth PMID:32658971
- URA4: null, competitive growth PMID:32658971
- CBS2: null, competitive growth PMID:32658971
- GEP3: null, competitive growth PMID:32658971
- COQ2: null, competitive growth PMID:32658971
- IDH2: null, classical genetics PMID:23167605
- COQ6: null, competitive growth PMID:32658971
- UBA3: null, competitive growth PMID:32658971
- COX5B: null, competitive growth PMID:32658971
- RPS27B: null, competitive growth PMID:32658971
- MCM16: null, competitive growth PMID:32658971
- SWE1: null, competitive growth PMID:32658971
- TRM13: null, competitive growth PMID:32658971
- MRPL17: null, competitive growth PMID:32658971
- NUP84: null, competitive growth PMID:32658971
- ATP1: null, competitive growth PMID:32658971
- MDM35: null, competitive growth PMID:32658971
- RPS6A: null, competitive growth PMID:32658971
- EUG1: null, competitive growth PMID:32658971
- RRT2 (diphthamide synthase): null, competitive growth PMID:32658971
- ATG20: null, competitive growth PMID:32658971
- VHS2: null, competitive growth PMID:32658971
- HRD3: null, competitive growth PMID:32658971
- BTS1: null, competitive growth PMID:32658971
- PKH2: null, classical genetics PMID:23167605; null, competitive growth PMID:32658971
- RPA49: null, competitive growth PMID:32658971
- SPT8: null, competitive growth PMID:32658971
- MSD1: null, competitive growth PMID:32658971
- BEM4: null, competitive growth PMID:32658971
- DPB4: null, competitive growth PMID:32658971
- CAF40: null, competitive growth PMID:32658971
- MRM1: null, competitive growth PMID:32658971
- FYV5: null, competitive growth PMID:32658971
- TIF4631: null, competitive growth PMID:32658971
- HTB2: null, competitive growth PMID:32658971
- RBS1: null, competitive growth PMID:32658971
- THI22 (putative phosphomethylpyrimidine kinase): null, competitive growth PMID:32658971
- URE2: null, classical genetics PMID:23167605; null, competitive growth PMID:32658971
- ABF2: null, competitive growth PMID:32658971
- FYV6: null, competitive growth PMID:32658971
- ADH3: null, competitive growth PMID:32658971
- NHA1: null, competitive growth PMID:32658971
- CSE2: null, competitive growth PMID:32658971
- MRPL10: null, competitive growth PMID:32658971
- MRPL39: null, competitive growth PMID:32658971
- CTS1: null, competitive growth PMID:32658971
- MRP51: null, competitive growth PMID:32658971
- SAC3: null, competitive growth PMID:32658971
- YFL013W-A: null, competitive growth PMID:32658971
- APM2: null, competitive growth PMID:32658971
- GIS1: null, competitive growth PMID:32658971
- IMH1: null, competitive growth PMID:32658971
- CAX4: null, competitive growth PMID:32658971
- SIM1: null, competitive growth PMID:32658971
- INP53: null, classical genetics PMID:23167605; null, competitive growth PMID:32658971
- YBR144C: null, competitive growth PMID:32658971
- ELO3: null, competitive growth PMID:32658971
- LEO1: null, competitive growth PMID:32658971
- LAS21: null, competitive growth PMID:32658971
- MRP10: null, competitive growth PMID:32658971
- YLR294C: null, competitive growth PMID:32658971
- CKB1: null, competitive growth PMID:32658971
- MRPS8: null, competitive growth PMID:32658971
- TEA1: null, competitive growth PMID:32658971
- SHE4: null, competitive growth PMID:32658971
- YMR084W: null, competitive growth PMID:32658971
- PTC7: null, competitive growth PMID:32658971
- SIF2: null, competitive growth PMID:32658971
- GSM1: null, competitive growth PMID:32658971
- MRPL49: null, competitive growth PMID:32658971
- COX9: null, competitive growth PMID:32658971
- HAP5: null, competitive growth PMID:32658971
- MDM34: null, competitive growth PMID:32658971
- YLR334C: null, competitive growth PMID:32658971
- YOR309C: null, competitive growth PMID:32658971
- PMS1: null, competitive growth PMID:32658971
- SWS2: null, competitive growth PMID:32658971
- TIS11: null, competitive growth PMID:32658971
- MSW1 (tryptophan--tRNA ligase MSW1): null, competitive growth PMID:32658971
- CDC73: null, competitive growth PMID:32658971
- POS5: null, competitive growth PMID:32658971
- TOF2 (Tof2p): null, competitive growth PMID:32658971
- RPL23A (60S ribosomal protein uL14 RPL23A): null, classical genetics PMID:23167605
- PDB1: null, competitive growth PMID:32658971
- BIT2 (Bit2p): null, competitive growth PMID:32658971
- DSE2: null, competitive growth PMID:32658971
- MRPL3 (mitochondrial 54S ribosomal protein mL44 MRPL3): null, competitive growth PMID:32658971
- LPD1: null, competitive growth PMID:32658971
- MRX4: null, competitive growth PMID:32658971
- RTG2: null, competitive growth PMID:32658971
- PAF1: null, competitive growth PMID:32658971
- MMR1: null, competitive growth PMID:32658971
- LTV1: null, competitive growth PMID:32658971
- YCP4: null, competitive growth PMID:32658971
- YJL027C: null, competitive growth PMID:32658971
- HRK1 (putative serine/threonine protein kinase HRK1): null, competitive growth PMID:32658971
- AIM22: null, competitive growth PMID:32658971
- VPS69: null, competitive growth PMID:32658971
- DBR1: null, competitive growth PMID:32658971
- HFA1: null, competitive growth PMID:32658971
- ATP7: null, competitive growth PMID:32658971
- UPS1: null, competitive growth PMID:32658971
- CSG2: null, competitive growth PMID:32658971
- EOS1 (Eos1p): null, competitive growth PMID:32658971
- SLM6: null, competitive growth PMID:32658971
- DRS2: null, competitive growth PMID:32658971
- YNL226W: null, competitive growth PMID:32658971
- YDR203W: null, competitive growth PMID:32658971
- AFG3: null, classical genetics PMID:23167605
- OCT1: null, competitive growth PMID:32658971
- AAC3: null, competitive growth PMID:32658971
- YLR202C: null, competitive growth PMID:32658971
- RUD3: null, competitive growth PMID:32658971
- TRM7: null, competitive growth PMID:32658971
- RTG1 (Rtg1p): null, competitive growth PMID:32658971
- PIM1: null, competitive growth PMID:32658971
- ATP22: null, competitive growth PMID:32658971
- ASP1: null, competitive growth PMID:32658971
- NIP100 (Nip100p): null, competitive growth PMID:32658971
- RSM28: null, competitive growth PMID:32658971
- YHL017W (uncharacterized protein): null, competitive growth PMID:32658971
- CRD1: null, competitive growth PMID:32658971
- RAV1: null, competitive growth PMID:32658971
- YIL028W: null, competitive growth PMID:32658971
- PMT2: null, competitive growth PMID:32658971
- BMH1 (14-3-3 family protein BMH1): null, classical genetics PMID:19805817
- AIM10: null, competitive growth PMID:32658971
- PET111: null, competitive growth PMID:32658971
- MRPL9: null, competitive growth PMID:32658971
- ECM34: null, competitive growth PMID:32658971
- PEX32: null, competitive growth PMID:32658971
- ADE16: null, competitive growth PMID:32658971
- PFD1: null, competitive growth PMID:32658971
- REI1: null, classical genetics PMID:23167605
- SEC66: null, competitive growth PMID:32658971
- SSD1: null, competitive growth PMID:32658971
- TDA3: null, competitive growth PMID:32658971
- FZO1: null, competitive growth PMID:32658971
- MDM30: null, competitive growth PMID:32658971
- YLR108C: null, competitive growth PMID:32658971
- GEM1: null, competitive growth PMID:32658971
- ELO2: null, competitive growth PMID:32658971
- YCR043C: null, competitive growth PMID:32658971
- AEP3: null, competitive growth PMID:32658971
- PAC10: null, competitive growth PMID:32658971
- STV1: null, competitive growth PMID:32658971
- AIR1: null, competitive growth PMID:32658971
- YDR537C: null, competitive growth PMID:32658971
- RPS30B: null, competitive growth PMID:32658971
- HIS5: null, competitive growth PMID:32658971
- PHO23: null, competitive growth PMID:32658971
- MRPL1: null, competitive growth PMID:32658971
